Organism: Pseudomonas aeruginosa PAO1
Source: Gene Ontology annotations
Aspect: molecular function
Evidence codes: IEA electronic annotation

Genes annotated directly (1):
- cobL (precorrin-6y-dependent methyltransferase CobL): enables, IEA

GO term: precorrin-6Y C5,15-methyltransferase (decarboxylating) activity
Catalysis of the reaction: 2 S-adenosyl-L-methionine + precorrin-6Y = 2 S-adenosyl-L-homocysteine + precorrin-8X + CO2.
Identifier: GO:0046025
Parent terms: is a S-adenosylmethionine-dependent methyltransferase activity
